microRNA set: ADP metabolic process
Species: Mus musculus
Database: miEAA, miRPathDB GO Biological process mature

microRNAs (1):
mmu-miR-2861
